# Colon - Macrophages (cell type enriched in tissue)

Organism: Homo sapiens
Source: Human Protein Atlas

Genes (156):
ACLY, ADORA3, AIF1, ALOX5, ALOX5AP, AOX1, AP1B1, AP3B1, APBB1IP, ARF3, ARHGAP30, ARL11, C1QA, C1QB, C1QC, C3AR1, CCR1, CCT5, CD14, CD163, CD180, CD209, CD300C, CD33, CD53,
CD68, CD86, CFP, CLEC4G, CLEC7A, CLTC, CORO1A, CORO1B, CR1, CSF1R, CTSB, CYBB, DAZAP2, DDOST, DNAJC14, DOCK2, DOK2, EBI3, EMILIN2, F13A1, FCER1G, FCGR3A, FDPS, FERMT3, FGD2,
FOLR2, G6PD, GANAB, GBA1, GGT5, GLB1, GPR34, GRN, HAVCR2, HCK, HCLS1, HMOX1, HSD17B4, IFI30, IGF2R, IL17RA, ITGAM, ITGB2, LAIR1, LAPTM5, LCP1, LILRA2, LILRB4, LRRC25, LY86,
LYVE1, LYZ, MAFB, MAPKAPK3, MARCO, MFSD1, MGAT2, MGST1, MPEG1, MRC1, MS4A4A, MS4A6A, MS4A7, MSR1, MYD88, NCF2, NFAM1, NSDHL, NSF, OS9, PDIA6, PEAK3, PGD, PIGT, PIK3AP1,
PIK3R5, PLEK, PLIN3, PLTP, POLR2A, PRR13, PRSS36, PTAFR, RAB5C, RAB8A, RASGRP4, RGS19, RNASE1, RNASE6, RPN1, SASH3, SCAMP2, SCIMP, SEC23B, SELPLG, SEPHS2, SHMT1, SHMT2, SIGLEC1, SIGLEC10,
SIGLEC14, SIGLEC7, SIRPB2, SLC31A2, SLC39A11, SLC7A7, SLCO2B1, SMAP2, SNAP23, SND1, SPI1, STEAP3, TALDO1, TBC1D14, TBC1D2, TBXAS1, TCHH, TFEC, TIPE2, TLR1, TLR8, TM9SF1, TMEM121B, TMEM150B, TMEM86A,
TNFSF13, TYROBP, VNN1, VPS25, VSIG4, WAS
